Pyramidal sign
Homo sapiens, DisGeNET, all sources

UMLS: C0234132
Class: Sign or Symptom

Score 0.1 to 0.3 (128):
- SIGMAR1 (sigma receptor chaperone 1)
- SETX (senataxin)
- CYP27A1 (cytochrome P450 family 27 subfamily A member 1)
- LMNB1 (lamin B1)
- BSCL2 (BSCL2 lipid droplet biogenesis associated, seipin)
- ADAR (adenosine deaminase RNA specific)
- ADD3 (adducin 3)
- ALDH3A2 (aldehyde dehydrogenase 3 family member A2)
- FAS (Fas cell surface death receptor)
- BMPR1A (bone morphogenetic protein receptor type 1A)
- C4A (complement C4A (Chido/Rodgers blood group))
- CAPN1 (calpain 1)
- CCR1 (C-C motif chemokine receptor 1)
- EPRS1 (glutamyl-prolyl-tRNA synthetase 1)
- ERCC2 (ERCC excision repair 2, TFIIH core complex helicase subunit)
- ERCC3 (ERCC excision repair 3, TFIIH core complex helicase subunit)
- EXT1 (exostosin glycosyltransferase 1)
- EXT2 (exostosin glycosyltransferase 2)
- FUCA1 (alpha-L-fucosidase 1)
- FUS (FUS DNA/RNA binding protein)
- GBE1 (1,4-alpha-glucan branching enzyme 1)
- GM2A (ganglioside GM2 activator)
- GRM1 (glutamate metabotropic receptor 1)
- MSH6 (mutS homolog 6)
- GTF2E2 (general transcription factor IIE subunit 2)
- HTT (huntingtin)
- HLA-B (major histocompatibility complex, class I, B)
- IDUA (alpha-L-iduronidase)
- IL10 (interleukin 10)
- IL12A (interleukin 12A)
- KARS1 (lysyl-tRNA synthetase 1)
- KCNC3 (potassium voltage-gated channel subfamily C member 3)
- KRAS (KRas proto-oncogene, GTPase)
- EPCAM (epithelial cell adhesion molecule)
- MAPT (microtubule associated protein tau)
- MEFV (MEFV innate immunity regulator, pyrin)
- MLH1 (mutL homolog 1)
- MSH2 (mutS homolog 2)
- NAGA (alpha-N-acetylgalactosaminidase)
- NDUFS2 (NADH:ubiquinone oxidoreductase core subunit S2)
- PEX7 (peroxisomal biogenesis factor 7)
- PEX10 (peroxisomal biogenesis factor 10)
- PHYH (phytanoyl-CoA 2-hydroxylase)
- PIK3CA (phosphatidylinositol-4,5-bisphosphate 3-kinase catalytic subunit alpha)
- PLP1 (proteolipid protein 1)
- PMS1 (PMS1 homolog 1, mismatch repair system component)
- PMS2 (PMS1 homolog 2, mismatch repair system component)
- PODXL (podocalyxin like)
- PPP2R2B (protein phosphatase 2 regulatory subunit Bbeta)
- PSMB8 (proteasome 20S subunit beta 8)
- RPS20 (ribosomal protein S20)
- ATXN8OS (ATXN8 opposite strand lncRNA)
- SCN1B (sodium voltage-gated channel beta subunit 1)
- SLC2A1 (solute carrier family 2 member 1)
- SLC6A3 (solute carrier family 6 member 3)
- SOX10 (SRY-box transcription factor 10)
- STAT4 (signal transducer and activator of transcription 4)
- ELOVL4 (ELOVL fatty acid elongase 4)
- SURF1 (SURF1 cytochrome c oxidase assembly factor)
- TBP (TATA-box binding protein)
- TGFBR2 (transforming growth factor beta receptor 2)
- TLR4 (toll like receptor 4)
- TTPA (alpha tocopherol transfer protein)
- RNF113A (ring finger protein 113A)
- GAN (gigaxonin)
- KLRC4 (killer cell lectin like receptor C4)
- PLA2G6 (phospholipase A2 group VI)
- PRKRA (protein activator of interferon induced protein kinase EIF2AK2)
- SYNJ1 (synaptojanin 1)
- SQSTM1 (sequestosome 1)
- CTDP1 (CTD phosphatase 1)
- AIMP1 (aminoacyl tRNA synthetase complex interacting multifunctional protein 1)
- DNAJC6 (DnaJ heat shock protein family (Hsp40) member C6)
- DNM1L (dynamin 1L)
- BCAP31 (B cell receptor associated protein 31)
- SLC25A15 (solute carrier family 25 member 15)
- RNASEH2A (ribonuclease H2 subunit A)
- POMT1 (protein O-mannosyltransferase 1)
- ERLIN2 (ER lipid raft associated 2)
- TREX1 (three prime repair exonuclease 1)
- FAN1 (FANCD2 and FANCI associated nuclease 1)
- CAMTA1 (calmodulin binding transcription activator 1)
- ETHE1 (ETHE1 persulfide dioxygenase)
- ATXN10 (ataxin 10)
- RTTN (rotatin)
- SAMHD1 (SAM and HD domain containing deoxynucleoside triphosphate triphosphohydrolase 1)
- MLH3 (mutL homolog 3)
- COQ2 (coenzyme Q2, polyprenyltransferase)
- GMPPB (GDP-mannose pyrophosphorylase B)
- POMT2 (protein O-mannosyltransferase 2)
- RRM2B (ribonucleotide reductase regulatory TP53 inducible subunit M2B)
- NDUFA13 (NADH:ubiquinone oxidoreductase subunit A13)
- SPG21 (SPG21 abhydrolase domain containing, maspardin)
- ERAP1 (endoplasmic reticulum aminopeptidase 1)
- TMEM106B (transmembrane protein 106B)
- VPS13C (vacuolar protein sorting 13 homolog C)
- POMGNT1 (protein O-linked mannose N-acetylglucosaminyltransferase 1 (beta 1,2-))
- COQ8A (coenzyme Q8A)
- MYORG (myogenesis regulating glycosidase)
- TBC1D24 (TBC1 domain family member 24)
- SLC12A5 (solute carrier family 12 member 5)
- ALS2 (alsin Rho guanine nucleotide exchange factor ALS2)
- IFIH1 (interferon induced with helicase C domain 1)
- SEMA4A (semaphorin 4A)
- FKRP (fukutin related protein)
- RNASEH2B (ribonuclease H2 subunit B)
- L2HGDH (L-2-hydroxyglutarate dehydrogenase)
- PANK2 (pantothenate kinase 2)
- CTC1 (CST telomere replication complex component 1)
- SPG11 (SPG11 vesicle trafficking associated, spatacsin)
- CLPB (ClpB family mitochondrial disaggregase)
- RNASEH2C (ribonuclease H2 subunit C)
- POMK (protein O-mannose kinase)
- COA8 (cytochrome c oxidase assembly factor 8)
- NKX6-2 (NK6 homeobox 2)
- HYCC1 (hyccin PI4KA lipid kinase complex subunit 1)
- MPLKIP (M-phase specific PLK1 interacting protein)
- TTBK2 (tau tubulin kinase 2)
- IL23R (interleukin 23 receptor)
- VWA3B (von Willebrand factor A domain containing 3B)
- RNASEH1 (ribonuclease H1)
- NALCN (sodium leak channel, non-selective)
- UBAC2 (UBA domain containing 2)
- NDUFS7 (NADH:ubiquinone oxidoreductase core subunit S7)
- GTF2H5 (general transcription factor IIH subunit 5)
- ATXN8 (ataxin 8)
- SNORD118 (small nucleolar RNA, C/D box 118)
- IL12A-AS1 (IL12A antisense RNA 1)

Score below 0.1, mostly text-mined (27):
- FBXO7 (F-box protein 7)
- OPN1MW (opsin 1, medium wave sensitive)
- HSD17B4 (hydroxysteroid 17-beta dehydrogenase 4)
- HSPB1 (heat shock protein family B (small) member 1)
- HSPB2 (heat shock protein family B (small) member 2)
- ITPR1 (inositol 1,4,5-trisphosphate receptor type 1)
- KIF5A (kinesin family member 5A)
- LY6E (lymphocyte antigen 6 family member E)
- ATXN3 (ataxin 3)
- NEFL (neurofilament light chain)
- OPA1 (OPA1 mitochondrial dynamin like GTPase)
- SBF1 (SET binding factor 1)
- ATXN2 (ataxin 2)
- ATXN7 (ataxin 7)
- SPTBN2 (spectrin beta, non-erythrocytic 2)
- TPO (thyroid peroxidase)
- HSPB3 (heat shock protein family B (small) member 3)
- MAD2L1BP (MAD2L1 binding protein)
- MORC2 (MORC family CW-type zinc finger 2)
- KIF1B (kinesin family member 1B)
- PLEKHG4 (pleckstrin homology and RhoGEF domain containing G4)
- SACS (sacsin molecular chaperone)
- THG1L (tRNA-histidine guanylyltransferase 1 like)
- C19orf12 (chromosome 19 open reading frame 12)
- TMEM240 (transmembrane protein 240)
- OPN1MW2 (opsin 1, medium wave sensitive 2)
- OPN1MW3 (opsin 1, medium wave sensitive 3)
